Set: MEC1
Species: Homo sapiens
Database: Harmonizome dataset CCLE Cell Line Gene Mutation Profiles
Set type: cell line
Association: gene-cell line associations by mutation of gene in cell line
Measurement: gene mutation by hybrid capture sequencing

Genes (59):
GUCY2C, CTDSPL, SOX2, CDK18, GRIA3, ALPK3, PIK3C2G, TCF21, DICER1, CEP43, EPHA5, TTN, MYLK, VEGFC, CDC42BPB, NCOA3, RIPK1, MAPKBP1, MAP3K14, GRK6, TP53, MAML3, NR1H2, TRIM33, ADGRG4,
ILK, EPHA6, TPM3, RECQL4, PRKCA, NFIA, RAPGEF2, PMS1, TNFRSF1B, AKAP12, HSP90B1, TEC, AKAP9, PRKDC, ESR2, TTL, EDN1, ALPK2, ADAM28, STK31, MAP3K1, ETV1, CCND3, MCM3AP-AS1, DNAH8,
NCAM1, PDE4DIP, GLI3, CARD11, INSR, PLK2, SLC22A15, PTPRD, AFDN
